# central hypoventilation syndrome, congenital, 2, and autonomic dysfunction

Organism: Homo sapiens
Source: GenCC gene-disease validity submissions

Genes (1):
- MYO1H (myosin IH): limited (autosomal recessive, Labcorp Genetics (formerly Invitae)) PMID:28779001 PMID:30366217; limited (autosomal recessive, PanelApp Australia) PMID:28779001

Identifier: MONDO:0030537
